DCLK2 (Homo sapiens): relations recorded in MSigDB transcription factor motif sets

DCLK2 has its expression controlled by HNF1A; LEF1; LMO2; MYOD1; NFE2L1; RXRB; SOX9; TCF3; ZEB1.